Organism: Drosophila melanogaster
Source: Gene Ontology annotations
Aspect: molecular function
Evidence codes: IBA biological aspect of ancestor

Genes annotated directly (1):
- Tdg (Thymine DNA glycosylase): enables, IBA

GO term: pyrimidine-specific mismatch base pair DNA N-glycosylase activity
Catalysis of the removal of mismatched pyrimidine bases in DNA. Enzymes with this activity recognize and remove pyrimidines present in mismatches by cleaving the N-C1' glycosidic bond between the target damaged DNA base and the deoxyribose sugar. The reaction releases a free base and leaves an apyrimidinic (AP) site.
Identifier: GO:0008263
Synonyms: G/T-mismatch-specific thymine-DNA glycosylase activity
Parent terms: is a mismatch base pair DNA N-glycosylase activity
Child terms with annotated genes: G/U mismatch-specific uracil-DNA glycosylase activity (1); G/T mismatch-specific thymine-DNA glycosylase activity (1)
